Myoclonic Astatic Epilepsy
Homo sapiens, Enrichr library DisGeNET

Set type: genes associated with a disease
Resource: https://www.disgenet.org

Genes (12):
SLC6A1, SCN9A, RAPGEF2, STXBP1, SAMD12, SCN1A, POMC, CHD2, SLC2A1, CLCN2, TNRC6A, PMP22
